# N-acetylglucosamine biosynthetic process

Organism: Rattus norvegicus
Source: Gene Ontology annotations
Aspect: biological process
Evidence codes: IEA electronic annotation

The chemical reactions and pathways resulting in the formation of N-acetylglucosamine. The D isomer is a common structural unit of glycoproteins in plants, bacteria and animals; it is often the terminal sugar of an oligosaccharide group of a glycoprotein.

Genes annotated directly (2):
- Gne (glucosamine (UDP-N-acetyl)-2-epimerase/N-acetylmannosamine kinase): involved in, IEA
- Nanp (N-acetylneuraminic acid phosphatase): involved in, IEA

Identifier: GO:0006045
Synonyms: N-acetylglucosamine anabolism; N-acetylglucosamine biosynthesis; N-acetylglucosamine formation; N-acetylglucosamine synthesis
Parent terms: is a N-acetylglucosamine metabolic process; is a glucosamine-containing compound biosynthetic process
